GO term: sperm end piece
Species: Bos taurus
Database: Gene Ontology annotations
Description: The short tip of the sperm flagellum, adjacent to the sperm principal piece and furthest from the sperm head, which contains only the axoneme surrounded by the plasma membrane.
Identifier: GO:0097229
Parent terms: is a cellular anatomical structure; part of sperm flagellum
Aspect: cellular component
Evidence codes: IEA electronic annotation

Genes annotated directly: located in, IEA (18):
- AKAP4 (A-kinase anchoring protein 4)
- CATSPERE (catsper channel auxiliary subunit epsilon)
- CCDC34 (coiled-coil domain containing 34)
- CFAP251 (cilia and flagella associated protein 251)
- CFAP45 (cilia and flagella associated protein 45)
- DNAH2 (dynein axonemal heavy chain 2)
- DNAH9 (dynein axonemal heavy chain 9)
- FSIP2 (fibrous sheath interacting protein 2)
- PACRG (parkin coregulated)
- PSMA6 (proteasome 20S subunit alpha 6)
- SAXO1 (stabilizer of axonemal microtubules 1)
- SPACA9 (sperm acrosome associated 9)
- SPAG6 (sperm associated antigen 6)
- TEKT3 (tektin 3)
- TUBB (tubulin beta class I)
- TUBB1 (tubulin beta 1 class VI)
- TUBB3 (tubulin beta 3 class III)
- TUBB4A (tubulin beta 4A class IVa)
